# DNA endonuclease activity

Organism: Homo sapiens
Source: Gene Ontology annotations
Aspect: molecular function
Evidence codes: IBA biological aspect of ancestor; IDA direct assay; IEA electronic annotation; IMP mutant phenotype; ISS sequence or structural similarity; NAS non-traceable author statement; TAS traceable author statement

Catalysis of the cleavage of ester linkages within deoxyribonucleic acid by creating internal breaks.

Genes annotated directly (20):
- ANKLE1 (ankyrin repeat and LEM domain containing 1): enables, IMP PMID:32866453; IMP PMID:36825683; IDA PMID:37216589; IBA
- APEX1 (apurinic/apyrimidinic endodeoxyribonuclease 1): enables, TAS PMID:1722334; TAS
- APLF (aprataxin and PNKP like factor): enables, IDA PMID:17396150
- EME2 (essential meiotic structure-specific endonuclease subunit 2): contributes to, IMP (part of replication fork processing) PMID:24813886; IDA PMID:35290797
- ENDOG (endonuclease G): enables, IMP PMID:25355512; IMP PMID:29719607; IMP PMID:33473107; IBA; 1 more
- ERCC4 (ERCC excision repair 4, endonuclease catalytic subunit): contributes to, IDA PMID:8797827 | enables, IDA PMID:10413517; IDA PMID:14734547; IMP PMID:17055345; IEA
- ERCC5 (ERCC excision repair 5, endonuclease): enables, IDA PMID:12644470; IDA PMID:8090225; TAS; IEA
- EXOG (exo/endonuclease G): enables, IBA
- MBD4 (methyl-CpG binding domain 4, DNA glycosylase): enables, TAS PMID:10097147
- MLH1 (mutL homolog 1): contributes to, IDA PMID:33510387; IBA
- MRE11 (MRE11 double strand break repair nuclease): enables, IDA PMID:22078559; IMP PMID:23080121; IDA PMID:24316220; IDA PMID:27814491; 6 more
- MUS81 (MUS81 structure-specific endonuclease subunit): contributes to, IDA PMID:35290797 | enables, IMP (part of replication fork processing) PMID:24813886
- N4BP2 (NEDD4 binding protein 2): enables, IDA PMID:12730195
- NME1 (NME/NM23 nucleoside diphosphate kinase 1): enables, IDA PMID:11694515; IDA PMID:12628186; IDA PMID:16818237
- PMS1 (PMS1 homolog 1, mismatch repair system component): contributes to, IDA PMID:33510387; IBA
- PMS2 (PMS1 homolog 2, mismatch repair system component): contributes to, IBA
- RPS3 (ribosomal protein S3): enables, IDA PMID:15707971; IDA PMID:20605787
- SPO11 (SPO11 initiator of meiotic double strand breaks): enables, ISS (part of reciprocal meiotic recombination; part of meiotic DNA double-strand break formation; occurs in site of double-strand break; directly positively regulates single-stranded DNA binding); IEA
- TATDN1 (TatD DNase domain containing 1): enables, IDA PMID:36881763; IEA
- ZRANB3 (zinc finger RANBP2-type containing 3): enables, IDA PMID:22759634; IDA PMID:28621305; IBA

Genes annotated directly: enables, IEA (7):
- ASTE1 (asteroid structure-specific endonuclease 1)
- DFFB (DNA fragmentation factor subunit beta)
- DNASE1L3 (deoxyribonuclease 1L3)
- DNASE2 (deoxyribonuclease 2, lysosomal)
- DNASE2B (deoxyribonuclease 2 beta)
- EXO1 (exonuclease 1)
- FEN1 (flap structure-specific endonuclease 1)

Complexes and other annotated entities (3):
- MRN double-strand break repair complex: enables, NAS PMID:31147924
- MUS81-EME1 structure-specific endonuclease complex: enables, IDA PMID:18413719
- MUS81-EME2 structure-specific endonuclease complex: enables, IDA PMID:17289582

Further genes annotated to more specific terms (36):
- DNASE1L1 (deoxyribonuclease 1 like 1)
- RAD50 (RAD50 double strand break repair protein)
- XRCC5 (X-ray repair cross complementing 5)
- BIVM (basic, immunoglobulin-like variable motif containing)
- SLX1A (structure-specific endonuclease subunit SLX1A)
- XRCC3 (X-ray repair cross complementing 3)
- OGG1 (8-oxoguanine DNA glycosylase)
- NEIL3 (nei like DNA glycosylase 3)
- GEN1 (GEN1 structure-specific endonuclease)
- SETMAR (SET and mariner transposase domain methyltransferase)
- NEIL2 (nei like DNA glycosylase 2)
- MGME1 (mitochondrial genome maintenance exonuclease 1)
- ENDOV (endonuclease V)
- SND1 (staphylococcal nuclease and tudor domain containing 1)
- HMGA1 (high mobility group AT-hook 1)
- XRCC6 (X-ray repair cross complementing 6)
- DNASE1L2 (deoxyribonuclease 1 like 2)
- TATDN3 (TatD DNase domain containing 3)
- APEX2 (apurinic/apyrimidinic endodeoxyribonuclease 2)
- NEIL1 (nei like DNA glycosylase 1)
- FAN1 (FANCD2 and FANCI associated nuclease 1)
- ALKBH1 (alkB homolog 1, histone H2A dioxygenase)
- RAG1 (recombination activating 1)
- DICER1 (dicer 1, ribonuclease III)
- RAD51C (RAD51 paralog C)
- NTHL1 (nth like DNA glycosylase 1)
- XRCC1 (X-ray repair cross complementing 1)
- DCLRE1C (DNA cross-link repair 1C)
- RBBP8 (RB binding protein 8, endonuclease)
- POLB (DNA polymerase beta)
- ERCC1 (ERCC excision repair 1, endonuclease non-catalytic subunit)
- DNASE1 (deoxyribonuclease 1)
- O00370
- EME1 (essential meiotic structure-specific endonuclease 1)
- HMGA2 (high mobility group AT-hook 2)
- DNA2 (DNA replication helicase/nuclease 2)

Identifier: GO:0004520
Synonyms: endodeoxyribonuclease activity
Parent terms: is a endonuclease activity; is a DNA nuclease activity
Child terms with annotated genes: single-stranded DNA endonuclease activity (12); DNA-(apurinic or apyrimidinic site) endonuclease activity (16); restriction endodeoxyribonuclease activity (1); DNA endonuclease activity, producing 5'-phosphomonoesters (15); DNA endonuclease activity, producing 3'-phosphomonoesters (8); deoxyribonuclease (pyrimidine dimer) activity (2); flap endonuclease activity (8); double-stranded DNA endonuclease activity (1)
